# LINC00976 (long independently transcribed non-coding RNA 976)

Organism: Homo sapiens
Source: LncTarD

Positively regulated targets (1):
- OTUD7B (OTU deubiquitinase 7B): Pancreatic cancer, ceRNA(miR-137), cell proliferation(+);cell migration(+);cell invasion(+);EGFR/MAPK signaling pathway(+); PMID 31747939
